# ZNF470 (zinc finger protein 470)

Organism: Homo sapiens
Source: ChEA3 tissue library, pancreas
Content: genes co-expressed with the factor in samples of this tissue

Co-expressed genes (300):
MCF2L2 CFAP92 STK33 SMAD2 TTC7B KLRD1 RP5-1000K24.2 ALG11 ANKRD20A19P ZNF562 CCDC125 SLC14A2 ZNF200 TPH2 GADL1 CYB5R4 CAPS2 CYB5R5 KIR3DX1 PATE4 ERVW-1 KLF8 KCNB1 APOL4 AC008132.13
KIAA2012 SHC4 AKR1B15 SLC2A5 AL023806.1 KLHL33 NEGR1 C12orf60 NTRK3 RP5-1063M23.3 KYNU DNM1P51 CDH8 INO80C CECR7 TTC34 TEX9 POU2AF1 ACSM2A CTCFL FGF13 MGAT4C ZNF670-ZNF695 CHP2 SUCLG2P4
OR11A1 HLA-L DNAH11 RP11-10O17.1 RGR NOBOX KCNV1 WDR89 AC008072.1 GALR1 TOGARAM2 C4BPB ADH4 RP11-402K9.1 KATNAL2 ZAN HTRA4 LINC02898 FYB2 DNM1P34 LRRTM4 DNAAF4 PCDHA4 DYNAP EPS15P1
AC009299.4 ACSM5P1 RP11-74M13.4 ANKLE1 IGFL4 OR7E94P MTO1 GRIN2B RP11-726G1.1 MED9 SPATA31E2P SLCO1A2 RP11-169L17.3 REXO1L1P BX004987.1 HNRNPA1P54 GOLGA8R CLN5 PPIP5K2 B4GALNT2 HELB OLA1P3 DLGAP2 PATE2 SFTPB
LINC00680 USP17L2 RILPL2 ROCK1P1 ZNF519 TBC1D29P RP11-12A20.6 LECT2 SLC22A25 CT476828.20 RP11-307A17.2 CFAP69 CACNB4 SLC24A4 MYORG GLIPR1L2 ZC3H11D RP11-395L14.13 SIRPB1 SLC7A15P C12orf76 ACBD7 LILRB5 LRTM2 RP11-124L9.2
ZNF445 PRDM7 ABCD1P2 SMG1P7 ABCA9 EFCAB12 USP17L23 SLC27A5 AGBL1 CPN2 ZKSCAN3 CSPG4P12 FPGT-TNNI3K C1QTNF9 FTO LPO ST8SIA5 MYO15A UTS2B WDPCP CCDC27 SHISA9 ZNF549 DUX4L26 RP11-104C4.2
ARHGAP28 POLR1HASP ABCA6 DDHD1 CICP11 MTRFR OTOG LMAN1L NPAP1P4 WTIP SPATA31A7 CT476828.21 CT476828.5 ZNF788P RP11-432M8.5 CMSS1 TOR1AIP2 RDH16 MYO18B KRT71 SPATA31D5P MOXD2P RP11-9J18.1 CYP4A11 CASP10
MS4A6A RP11-452D2.2 USP17L7 MTCO1P1 SPATA31E1 RPL23AP82 PCSK5 RP11-455G16.1 AZGP1P1 SHANK1 DMRTC2 CDKL5 DNAJB8 RP11-775L16.1 ACOT11 ACSBG1 FAM90A2P MRPS5 USP17L9P SPATA31B1P POTEC PLA2G2F MUC7 SPATA31A3 GOSR1
PARP15 AQP7 RP11-822E23.6 CLEC4E KIN TCP10L3 SIGLEC8 USP6 ZNF646P1 PUS7L CHAT RP11-536C10.21 HLA-DQA1 CCDC144NL KLK3 CKBP1 CNGB1 FERRY3 RP11-554D14.1 CCDC30 AC005034.2 PDE12 NOS2P3 PLEKHD1 TPCN2
L2HGDH RYR3 SLC22A20P CA5A SYNPO2L OR9G3P ARL10 COL20A1 KCNE1 SPMIP8 ZNF19 IL6RP1 SULT1C5P TMC2 RP11-69H7.2 MYH13 SPEF2 FAM169BP RNFT2 MYO5BP3 ADAM6 HERC2P4 RIMBP3 GOLGA6L22 USP17L15
AC105342.1 DUX4L17 GSTO2 GSTM2 GRM6 LPA SPATA31D4 KNCN MYCLP2 H1-4 CYP4F8 GOLGA2P11 MTND2P20 MPP4 REXO1L6P SRRM4 BCRP2 ATXN3 KIF6 FAM221A PABPC1P8 FAM47E C4orf50 C2CD3 ANTXRL
GARRE1 ACADSB DUX4L34 FAM90A12 NPAP1P6 FP325317.1 OR14C36 ZIC4 SPATA31D2P RP11-794P6.2 C16orf78 CCDC122 ACTL7B ANHX SERPINA13P RP11-232A1.2 KHDC1 ZNF426 ARL17A XKR4 HTR3D TTC24 KLK2 ABCC11 CABP1
